Organism: Homo sapiens
Source: Harmonizome dataset GO Biological Process Annotations 2025
Set type: biological process
Association: gene-biological process associations from curated gene annotations
Measurement: association by literature curation

Genes (7):
CAMSAP3 TJP1 PLEKHA7 MTSS1 FERMT2 KIFC3 INAVA

Gene list: adherens junction maintenance
The maintenance of an adherens junction. An adherens junction is a cell junction at which the cytoplasmic face of the plasma membrane is attached to actin filaments. (Gene Ontology, GO_0034334)
Link: http://amigo.geneontology.org/amigo/term/GO:0034334
